ZNF483 (zinc finger protein 483)
Homo sapiens, ChEA3 tissue library, ovary

Content: genes co-expressed with the factor in samples of this tissue

Co-expressed genes (300):
GPRASP1, MORC4, SCD5, ZNF713, FGF13, PPM1K, PLCE1, DDX25, FTO, WDR31, FAM221A, MTRFR, SLC35E3, PGBD4, ZNF587, ZNF397, WDPCP, GTF2IRD2, KPNA5, RP11-307A17.2, TMEM45A, ZNF793, LST1, ZNF154, TMEM212,
SHOX, MGC2752, TRIM72, ZNF726, RPS20P22, UNC80, ZC3H11D, SCN2B, ZDHHC15, CFAP221, ARHGAP44, RILPL2, PCDHGA6, FRK, ASPA, C4orf36, USHBP1, CDKL5, GABRA3, CACNA1A, ZNF70, CACNA1D, CYP3A5, SULT1B1, PLEKHA3,
HLA-V, ATAD3C, MYH3, FSIP2, SVOP, C2orf92, C5AR2, BICDL1, ZNF382, ZNF26, ZNF554, ZNF445, CEACAM22P, VSTM4, LSAMP, ACAP1, MDM4, SEPTIN7P2, ORC4, SBK1, CFAP92, AKIRIN1P1, TBC1D8B, FAM241A, CRX,
ZNF280D, SIGLEC10, CD209, ZNF788P, TSLIG3C, ZNF969P, ACVR1, IL16, MAGI2, NPIPB4, ZNF490, N4BP2L2, PEAK1, ODF2L, NEDD4, GDPGP1, CEP350, ZBTB8A, TCF21, IRAK4, MORN3, LGMNP1, GABPB2, TNR, NUGGC,
PDLIM3, ABCC9, SCN3B, ADAM32, CRYBB2P1, ATP9B, TOGARAM2, ZNF100, SAG, INTU, SAMD12, ZNF766, ST8SIA1, INO80C, TRIM22, CCDC149, FLI1, CD300E, RP11-153M7.3, TRMT9B, FAM228B, RP11-124L9.2, ZNF471, MOGAT3, CYSLTR1,
PNLIPRP1, NCALD, CFAP69, STARD9, RPP14, PTPRQ, PCDHA4, ZNF814, BTBD7P1, DPY19L2P2, ACTR3C, RP1-296G17.3, ZNF101, KCNE4, SLC38A6, ASB3, LRRC69, CLN5, KLRD1, IGFBP5, RAD54L2, RYR2, PLA2R1, KLHL33, RP11-566K19.12,
RP11-34P1.1, CFAP54, CCDC125, CFAP97D1, RUNX1T1, SLC4A1, RASEF, MRPS17P1, ZSCAN30, ZNF347, SLC26A8, KCTD19, GSDMB, KCNJ3, KCNB1, GOLGA8N, PTCH2, NOPCHAP1, CFAP70, TCTN1, ZNF844, ART3, RPH3A, GSG1, TMEM192,
DMD, ZNF66, ZPR1, TBCK, CUL9, TRIM56, EBPL, SEMA5A, SSTR2, RSPH6A, MLLT3, VWA5B1, TPTEP1, AKAP4, FTLP10, SEPHS1P6, USP17L8, GAPDHP62, ZNF8, KDR, SMARCA2, SLC4A8, PRSS40A, PKD2L2, CROCCP3,
ZNF284, ZNF716, OLA1P3, GADL1, PCDH17, MUC3A, CFLAR, RP11-286N22.8, RNFT2, ZNF843, CCDC90B, CDKL1, BNIPL, CCDC157, P2RX5-TAX1BP3, THBS3, CFAP251, LRRC57, ARL10, ZNF225, CNR2, PGM5P2, MC2R, EPCIP, RP11-56P9.10,
P2RX7, NDUFV3, TMEM182, RGS9, RP4-569D19.5, SLC24A4, ATXN3, NEGR1, CA5A, ZNF549, GDF6, DMAC2L, HLA-L, ZC3H8, RAD51D, MTMR12, RP11-284B18.3, LGI1, HMBOX1, ADAMTSL3, DDHD1, BTBD19, PLA2G7, LAIR1, CCDC144A,
ZBTB25, ZNF141, AGO3, NWD1, BNC2, GPR157, HRH4, ASTN2, SLC71A3P, HELB, INPP5B, RPAP2, PLCB1, MECOM, NMNAT1P2, PPFIBP2, ALG11, ATP1A2, SLC37A2, DISC1, IGSF9, WHAMMP3, ZNF891, KCNK6, AC074019.2,
RPL7P3, LPAR4, LDHAL6CP, ZNF264, DR1, RP11-10O17.1, CTRC, ZNF556, RUFY3, PGA3, TMEM26, NADK2, GPM6A, ZNF527, PPARGC1B, CCNB3P1, GYG2P1, TRIM26, CMAHP, ZNF785, RPS6P20, ZKSCAN3, DIP2C, ZFHX3, MIPOL1
